Gene list: SLIT2
Species: Homo sapiens
Database: Harmonizome dataset Pathway Commons Protein-Protein Interactions
Description: slit homolog 2 (Drosophila).  (NCBI Entrez Gene Database, 9353)
Link: http://www.ncbi.nlm.nih.gov/gene/9353
Set type: interacting protein
Association: protein-protein associations from low-throughput or high-throughput protein-protein interaction data
Measurement: association by data aggregation

Genes (235):
AASS, ABCB7, ABL1, ACOT8, ACTL6A, AKAP8, AKAP8L, ALDH18A1, ALDH1B1, ARF4, ARHGEF2, ARL1, ASS1, ATP1A1, ATP2A2, ATP5F1C, ATP5MF, BCR, C1QBP, CCN1, CCT2, CCT3, CCT4, CCT5, CCT6A,
CCT8, CDC42, CDK1, CEPT1, CHD4, CHTF18, COPG1, COPG2, CSE1L, DCC, DDX1, DDX20, DDX3X, DDX52, DHX15, DIMT1, DNAJA2, DNAJA3, DNAJB6, DPM1, DYNC1H1, EEF1G, EFTUD2, EIF3E, EIF3I,
EIF4A1, EIF4ENIF1, ELP1, EP400, ERCC3, ETFA, ETS1, FANCD2, FBL, FBXW7, FBXW8, GANAB, GCDH, GCN1, GPC1, GTF2I, GTF3C1, GTF3C2, GTF3C3, GTF3C4, H2BC13, HACL2, HADHB, HASPIN, HDAC1,
HDAC2, HELLS, HIGD1A, HNRNPA0, HNRNPF, HNRNPK, HSPB1, HSPD1, HSPH1, HUWE1, IDH3A, IDH3B, IDH3G, IGF2BP1, IGF2BP2, IPO13, IPO4, IPO7, IPO9, IQGAP2, IQGAP3, IRAK1, IRS4, KPNA2, KPNA4,
KPNB1, LMNA, LONP1, LRPPRC, MAPKAP1, MARS1, MAX, MCM7, MMS19, MOGS, MRPS22, MRPS34, MSH2, MSH3, MSH6, MYBBP1A, MYC, MYO5C, MYO9A, MYO9B, NDUFA5, NDUFA8, NDUFS1, NDUFS2, NDUFS3,
NEK9, NONO, NOP56, NTN1, NTN3, NTN4, NTNG1, NTNG2, NUCLEOLIN, NUP133, NUP153, OAT, P4HA1, PCBP1, PELO, PLK1, PLOD3, POLD1, POLE, POLR2A, POLR2B, PPP1CA, PPP6C, PPT1, PRKDC,
PRPF6, PSMA1, PSMA2, PSMA3, PSMA4, PSMA5, PSMA7, PSMB1, PSMB3, PSMB4, PSMB5, PSMC1, PSMC2, PSMC3, PSMC4, PSMC6, PSMD2, PSMD3, PSMD4, PSME4, PTGES2, PTPN14, RAC1, RAC2, RAF1,
RANBP2, RFC2, RFC3, RFC5, RHOC, RNGTT, RNH1, ROBO1, ROBO2, ROBO4, RPN1, RPN2, RPP30, RUVBL1, RUVBL2, SARS1, SEC61A1, SHOC2, SKP1, SLC25A1, SLC25A11, SLC25A12, SLC25A13, SMARCA5, SMARCC1,
SMC2, SMC4, SNRNP200, SPTLC1, SQOR, SQSTM1, SSR4, SUCLG1, TCP1, TMPO, TOP1, TOP2A, TRIM28, TRMT1L, TRRAP, TTC27, TUBA4A, TUBG1, TUBGCP2, U2SURP, UBC, UBE3C, UBR2, WDR77, XPO1,
XPO5, XPOT, XRCC5, XRCC6, XRN1, YWHAB, YWHAE, YWHAQ, ZNF121, ZNF281
